# positive regulation of response to external stimulus (GO:0032103)

Organism: Caenorhabditis elegans
Source: WormEnrichr library Coexpression Predicted GO Biological Process 2018
Set type: genes predicted for the term from their co-expression with genes already linked to it

Genes (200):
daf-5 rimb-1 gpcp-1 lgc-39 exc-5 flp-9 unc-2 hlh-30 clip-1 tom-1 ckr-2 eat-4 deg-3 unc-25 tig-2 dop-5 acr-2 nep-2 unc-80 lgc-38 madd-4 marc-5 hif-1 flp-1 pde-6
pde-1 npr-16 lin-18 cdk-14 avr-14 unc-18 amt-3 trp-1 unc-64 dgk-1 npr-18 nlp-14 zfh-2 unc-104 acy-2 mrp-1 dyn-1 lim-4 glr-1 egl-19 qui-1 npr-28 cka-2 svh-5 cca-1
jph-1 ceh-18 lgc-58 kvs-1 sma-9 kin-29 tpa-1 dop-2 mec-4 nhr-3 gar-2 hda-4 lite-1 atgp-1 gcy-18 egl-8 gpa-7 unc-73 dop-3 dyc-1 frm-3 kin-2 cle-1 ser-2 gpa-3
acr-12 soc-2 gar-3 mec-3 tbc-8 unc-13 unc-36 kin-1 gar-1 gcy-32 cab-1 snt-4 egl-2 unc-53 plx-2 twk-43 pdfr-1 mdl-1 snt-1 jun-1 mef-2 tyra-3 plc-1 egl-10 mec-1
sad-1 daf-7 cmk-1 unc-17 saeg-1 kcc-2 mec-2 twk-17 syd-1 exc-7 lin-2 kin-36 ift-139 unc-49 unc-86 sol-1 gnrr-4 unc-79 ckk-1 che-3 trk-1 gcy-8 scd-2 bug-1 lron-14
B0198.3 sbt-1 tmc-1 lin-59 acy-1 glr-5 tax-6 ptl-1 mgl-3 unc-9 tbc-16 lgc-4 acy-3 klu-1 sem-4 inpp-1 nca-2 cccp-1 slo-2 che-12 lin-14 mec-9 cal-4 tbc-18 jnk-1
egl-23 F10E7.9 lgc-56 ubc-17 mgl-2 gbb-2 gbb-1 rab-3 lad-2 mec-7 unc-58 ida-1 cha-1 unc-14 slo-1 glc-3 feh-1 unc-82 abts-3 trp-2 unc-7 ncx-4 nlg-1 unc-103 F21D12.3
ptp-3 dop-1 ccb-1 aat-5 unc-77 olrn-1 mec-17 unc-16 egl-21 dlk-1 snn-1 aex-3 snet-1 tag-180 rbf-1 unc-10 mec-18 camt-1 unc-43 cdka-1 rga-6 cpna-5 gsa-1 pde-4 unc-41
